# bisphosphoglycerate 3-phosphatase activity

Organism: Xenopus laevis
Source: Gene Ontology annotations
Aspect: molecular function
Evidence codes: IEA electronic annotation

Catalysis of the reaction: (2R)-2,3-bisphosphoglycerate + H2O = (2R)-2-phosphoglycerate + phosphate.

Genes annotated directly (2):
- minpp1.L (multiple inositol-polyphosphate phosphatase 1 L homeolog): enables, IEA
- minpp1.S (multiple inositol-polyphosphate phosphatase 1 S homeolog): enables, IEA

Identifier: GO:0034417
Parent terms: is a phosphatase activity
